Phenotype: Weakness of facial musculature
Species: Homo sapiens
Database: Human Phenotype Ontology gene annotations
Description: Reduced strength of one or more muscles innervated by the facial nerve (the seventh cranial nerve).
Identifier: HP:0030319
Synonyms: Decreased facial muscle strength; Decreased strength of facial muscles; Face weakness; Facial muscle weakness; Facial weakness; Myasthenia of facial muscles
Parent terms: is a Abnormality of facial musculature
Child terms with annotated genes: Facial paralysis (11); Facial palsy (185); Weakness of orbicularis oculi muscle (2); Transverse smile (1); Inability to protrude lips (1); Inability to puff cheeks (1)

Genes with this phenotype in their diseases (111):
- DBH (dopamine beta-hydroxylase): orthostatic hypotension 1 (OMIM:223360, 2/6)
- ACADS (acyl-CoA dehydrogenase short chain): short chain acyl-CoA dehydrogenase deficiency (OMIM:201470, 3/10)
- RNASEH1 (ribonuclease H1): Adult-onset chronic progressive external ophthalmoplegia with mitochondrial myopathy (ORPHA:329336, frequent)
- TNNC2 (troponin C2, fast skeletal type): congenital myopathy 15 (OMIM:620161, 4/4)
- POLG (DNA polymerase gamma, catalytic subunit): progressive external ophthalmoplegia with mitochondrial DNA deletions, autosomal recessive 1 (OMIM:258450, 1/1); sensory ataxic neuropathy, dysarthria, and ophthalmoparesis (OMIM:607459, 1/7)
- SELENON (selenoprotein N): Classic multiminicore myopathy (ORPHA:324604, frequent); Congenital fiber-type disproportion myopathy (ORPHA:2020, frequent)
- MYMK (myomaker, myoblast fusion factor): Carey-Fineman-Ziter syndrome 1 (OMIM:254940, 1/1)
- ACTN2 (actinin alpha 2): myopathy, congenital, with structured cores and z-line abnormalities (OMIM:618654)
- RYR1 (ryanodine receptor 1): central core myopathy (OMIM:117000, 7/8); King Denborough syndrome (OMIM:619542, 1/1)
- SCO2 (synthesis of cytochrome C oxidase 2): mitochondrial complex IV deficiency, nuclear type 1 (OMIM:220110); cardioencephalomyopathy, fatal infantile, due to cytochrome c oxidase deficiency 1 (OMIM:604377, 1/3)
- SLC25A21 (solute carrier family 25 member 21): mitochondrial DNA depletion syndrome 18 (OMIM:618811, 1/1)
- MYH7 (myosin heavy chain 7): Classic multiminicore myopathy (ORPHA:324604, frequent)
- HACD1 (3-hydroxyacyl-CoA dehydratase 1): congenital myopathy 11 (OMIM:619967, 4/5); Congenital fiber-type disproportion myopathy (ORPHA:2020, frequent)
- BORCS8 (BLOC-1 related complex subunit 8): neurodegeneration, infantile-onset, with optic atrophy and brain abnormalities (OMIM:620987, 1/3)
- PI4KA (phosphatidylinositol 4-kinase alpha): Bilateral perisylvian polymicrogyria (ORPHA:98889, frequent)
- NARS2 (asparaginyl-tRNA synthetase 2, mitochondrial): combined oxidative phosphorylation defect type 24 (OMIM:616239, 1/2)
- TK2 (thymidine kinase 2): autosomal recessive progressive external ophthalmoplegia with mitochondrial DNA deletions 3 (OMIM:617069, 1/2)
- ANXA11 (annexin A11): inclusion body myopathy and brain white matter abnormalities (OMIM:619733, 3/11)
- ALG2 (ALG2 alpha-1,3/1,6-mannosyltransferase): congenital myasthenic syndrome 14 (OMIM:616228, 4/5)
- ADGRG1 (adhesion G protein-coupled receptor G1): Bilateral perisylvian polymicrogyria (ORPHA:98889, frequent)
- RRM1 (ribonucleotide reductase catalytic subunit M1): progressive external ophthalmoplegia with mitochondrial dna deletions, autosomal recessive 6 (OMIM:620647, 2/5)
- UBA1 (ubiquitin like modifier activating enzyme 1): Infantile-onset X-linked spinal muscular atrophy (ORPHA:1145, occasional)
- MT-TE (mitochondrially encoded tRNA glutamic acid): Myopathy and diabetes mellitus (ORPHA:2596, occasional)
- RYR3 (ryanodine receptor 3): congenital myopathy 20 (OMIM:620310, 1/1)
- TPM3 (tropomyosin 3): Congenital fiber-type disproportion myopathy (ORPHA:2020, frequent)
- YARS1 (tyrosyl-tRNA synthetase 1): neurologic, endocrine, and pancreatic disease, multisystem, infantile-onset 2 (OMIM:619418, 1/2)
- GIPC1 (GIPC PDZ domain containing family member 1): Oculopharyngodistal myopathy (ORPHA:98897, very frequent); oculopharyngodistal myopathy 2 (OMIM:618940, 12/12)
- TWNK (twinkle mtDNA helicase): sensory ataxic neuropathy, dysarthria, and ophthalmoparesis (OMIM:607459, 1/7)
- EBF3 (EBF transcription factor 3): hypotonia, ataxia, and delayed development syndrome (OMIM:617330, 3/3)
- STAC3 (SH3 and cysteine rich domain 3): Bailey-Bloch congenital myopathy (OMIM:255995, 1/1)
- SCO1 (synthesis of cytochrome C oxidase 1): mitochondrial complex IV deficiency, nuclear type 1 (OMIM:220110)
- NOTCH2NLC (notch 2 N-terminal like C): Oculopharyngodistal myopathy (ORPHA:98897, very frequent); oculopharyngodistal myopathy 3 (OMIM:619473, 5/7)
- KCNK3 (potassium two pore domain channel subfamily K member 3): developmental delay with sleep apnea (OMIM:621402, 2/2)
- RRM2B (ribonucleotide reductase regulatory TP53 inducible subunit M2B): Adult-onset chronic progressive external ophthalmoplegia with mitochondrial myopathy (ORPHA:329336, frequent)
- MT-TN (mitochondrially encoded tRNA asparagine): mitochondrial complex IV deficiency, nuclear type 1 (OMIM:220110)
- DCTN1 (dynactin subunit 1): neuronopathy, distal hereditary motor, type 7B (OMIM:607641)
- SYNE1 (spectrin repeat containing nuclear envelope protein 1): arthrogryposis multiplex congenita 3, myogenic type (OMIM:618484, 1/2)
- RILPL1 (Rab interacting lysosomal protein like 1): oculopharyngodistal myopathy 4 (OMIM:619790, 9/10); Oculopharyngodistal myopathy (ORPHA:98897, very frequent)
- CHRNE (cholinergic receptor nicotinic epsilon subunit): congenital myasthenic syndrome 4B (OMIM:616324, 4/4)
- NDC1 (NDC1 transmembrane nucleoporin): neurodevelopmental disorder with achalasia, polyneuropathy, and alacrima (OMIM:621328, 3/4)
- SLC25A42 (solute carrier family 25 member 42): metabolic crises, recurrent, with variable encephalomyopathic features and neurologic regression (OMIM:618416, 1/1)
- MTM1 (myotubularin 1): X-linked centronuclear myopathy (ORPHA:596, frequent)
- MUSK (muscle associated receptor tyrosine kinase): congenital myasthenic syndrome 9 (OMIM:616325, 6/6)
- DNM1L (dynamin 1L): Autosomal dominant optic atrophy, classic form (ORPHA:98673, very rare)
- ABCD3 (ATP binding cassette subfamily D member 3): Oculopharyngodistal myopathy (ORPHA:98897, very frequent); (OMIM:621446, 16/21)
- DNMT3B (DNA methyltransferase 3 beta): Facioscapulohumeral dystrophy (ORPHA:269, frequent); facioscapulohumeral muscular dystrophy 4 (OMIM:619478)
- ACTA1 (actin alpha 1, skeletal muscle): congenital myopathy 2B (OMIM:620265, 14/14); congenital myopathy 2c, severe infantile, autosomal dominant (OMIM:620278, 6/6); Congenital fiber-type disproportion myopathy (ORPHA:2020, frequent)
- MEGF10 (multiple EGF like domains 10): congenital myopathy 10B (OMIM:620249, 5/5)
- TREX1 (three prime repair exonuclease 1): Retinal vasculopathy with cerebral leukoencephalopathy and systemic manifestations (ORPHA:247691, occasional)
- COX18 (cytochrome c oxidase assembly factor COX18): mitochondrial complex IV deficiency nuclear type 25 (OMIM:621487, 1/1)
- SMCHD1 (structural maintenance of chromosomes flexible hinge domain containing 1): Facioscapulohumeral dystrophy (ORPHA:269, frequent)
- FKRP (fukutin related protein): muscular dystrophy-dystroglycanopathy type B5 (OMIM:606612, 1/9)
- FLNC (filamin C): FLNC-related handgrip and calf weakness-distal myopathy (ORPHA:63273, occasional); Muscle filaminopathy (ORPHA:171445, occasional)
- IRF2BPL (interferon regulatory factor 2 binding protein like): neurodevelopmental disorder with regression, abnormal movements, loss of speech, and seizures (OMIM:618088)
- GDAP1 (ganglioside induced differentiation associated protein 1): Charcot-Marie-Tooth disease type 4A (ORPHA:99948, very rare)
- LRIF1 (ligand dependent nuclear receptor interacting factor 1): facioscapulohumeral muscular dystrophy 3, digenic (OMIM:619477, 1/1)
- COX10 (cytochrome c oxidase assembly factor heme A:farnesyltransferase COX10): mitochondrial complex IV deficiency, nuclear type 1 (OMIM:220110)
- CADM3 (cell adhesion molecule 3): Charcot-Marie-Tooth disease, axonal, type 2FF (OMIM:619519, 1/4)
- MTMR14 (myotubularin related protein 14): autosomal dominant centronuclear myopathy (OMIM:160150, 2/4)
- ZC4H2 (zinc finger C4H2-type containing): Wieacker-Wolff syndrome, female-restricted (OMIM:301041)
- SCN4A (sodium voltage-gated channel alpha subunit 4): congenital myopathy 22A, classic (OMIM:620351, 6/7); congenital myopathy 22B (OMIM:620369, 4/10)
- ADSS1 (adenylosuccinate synthase 1): myopathy, distal, 5 (OMIM:617030, 4/4); Adenylosuccinate synthetase-like 1-related distal myopathy (ORPHA:482601, frequent)
- OPA1 (OPA1 mitochondrial dynamin like GTPase): Autosomal dominant optic atrophy, classic form (ORPHA:98673, very rare)
- JPH1 (junctophilin 1): congenital myopathy 25 (OMIM:620964, 2/2)
- ITGA7 (integrin subunit alpha 7): Congenital fiber-type disproportion myopathy (ORPHA:2020, frequent)
- NUTM2B-AS1 (NUTM2B antisense RNA 1): Oculopharyngeal Myopathy with Leukoencephalopathy 1 (OMIM:618637, 4/4); Oculopharyngodistal myopathy (ORPHA:98897, very frequent)
- PPIB (peptidylprolyl isomerase B): Autosomal dominant optic atrophy, classic form (ORPHA:98673, very rare)
- PABPN1 (poly(A) binding protein nuclear 1): Oculopharyngeal muscular dystrophy (ORPHA:270, frequent)
- MT-TS1 (mitochondrially encoded tRNA serine 1 (UCN)): mitochondrial complex IV deficiency, nuclear type 1 (OMIM:220110)
- DUX4 (double homeobox 4): Facioscapulohumeral dystrophy (ORPHA:269, frequent)
- SRPX2 (sushi repeat containing protein X-linked 2): Bilateral perisylvian polymicrogyria (ORPHA:98889, frequent)
- SLC18A3 (solute carrier family 18 member A3): congenital myasthenic syndrome 21 (OMIM:617239, 1/2)
- MDGA2 (MAM domain containing glycosylphosphatidylinositol anchor 2): developmental and epileptic encephalopathy 122 (OMIM:621608, 1/1)
- COX6B1 (cytochrome c oxidase subunit 6B1): mitochondrial complex IV deficiency, nuclear type 1 (OMIM:220110)
- DES (desmin): Desminopathy (ORPHA:98909, occasional); neurogenic scapuloperoneal syndrome Kaeser type (OMIM:181400, 2/15)
- FRG1 (FSHD region gene 1): Facioscapulohumeral dystrophy (ORPHA:269, frequent)
- TPM2 (tropomyosin 2): Congenital fiber-type disproportion myopathy (ORPHA:2020, frequent)
- CFL2 (cofilin 2): nemaline myopathy 7 (OMIM:610687, 1/2)
- CHCHD10 (coiled-coil-helix-coiled-coil-helix domain containing 10): Autosomal dominant mitochondrial myopathy with exercise intolerance (ORPHA:457050, frequent)
- CHRND (cholinergic receptor nicotinic delta subunit): congenital myasthenic syndrome 3C (OMIM:616323, 1/1)
- CNBP (CCHC-type zinc finger nucleic acid binding protein): myotonic dystrophy type 2 (OMIM:602668, 1/1); Proximal myotonic myopathy (ORPHA:606, occasional)
- MYL1 (myosin light chain 1): congenital myopathy with reduced type 2 muscle fibers (OMIM:618414, 2/2)
- SURF1 (SURF1 cytochrome c oxidase assembly factor): mitochondrial complex IV deficiency, nuclear type 1 (OMIM:220110)
- COX6A2 (cytochrome c oxidase subunit 6A2): mitochondrial complex IV deficiency, nuclear type 18 (OMIM:619062, 2/2)
- NEB (nebulin): nemaline myopathy 2 (OMIM:256030, 6/7); Autosomal recessive distal nebulin myopathy (ORPHA:399103, occasional)
- COX15 (cytochrome c oxidase assembly factor COX15): mitochondrial complex IV deficiency, nuclear type 1 (OMIM:220110)
- JAG2 (jagged canonical Notch ligand 2): muscular dystrophy, limb-girdle, autosomal recessive 27 (OMIM:619566, 4/23)
- COL12A1 (collagen type XII alpha 1 chain): Myopathic Ehlers-Danlos syndrome (ORPHA:536516, occasional)
- SPTBN4 (spectrin beta, non-erythrocytic 4): neurodevelopmental disorder with hypotonia, neuropathy, and deafness (OMIM:617519, 1/1)
- TTN (titin): Classic multiminicore myopathy (ORPHA:324604, frequent); early-onset myopathy with fatal cardiomyopathy (OMIM:611705, 5/5)
- CHRNA1 (cholinergic receptor nicotinic alpha 1 subunit): myasthenic syndrome, congenital, 1B, fast-channel (OMIM:608930, 2/2)
- MYL2 (myosin light chain 2): Congenital fiber-type disproportion myopathy (ORPHA:2020, frequent)
- MGME1 (mitochondrial genome maintenance exonuclease 1): Progressive external ophthalmoplegia-myopathy-emaciation syndrome (ORPHA:352447, frequent)
- SYT2 (synaptotagmin 2): myasthenic syndrome, congenital, 7B, presynaptic, autosomal recessive (OMIM:619461, 7/7)
- FASTKD2 (FASTK mitochondrial RNA regulator 2): mitochondrial complex IV deficiency, nuclear type 1 (OMIM:220110)
- NEFL (neurofilament light chain): Charcot-Marie-Tooth disease type 1F (ORPHA:101085, occasional)
- MAP3K20 (mitogen-activated protein kinase kinase kinase 20): Congenital fiber-type disproportion myopathy (ORPHA:2020, frequent)
- DUX4L1 (double homeobox 4 like 1 (pseudogene)): Facioscapulohumeral dystrophy (ORPHA:269, frequent)
- DNM2 (dynamin 2): autosomal dominant centronuclear myopathy (OMIM:160150, 2/4)
- LRP12 (LDL receptor related protein 12): Oculopharyngodistal myopathy (ORPHA:98897, very frequent)
- CHRNG (cholinergic receptor nicotinic gamma subunit): autosomal recessive multiple pterygium syndrome (OMIM:265000, 5/9)
- TACO1 (translational activator of cytochrome c oxidase I): mitochondrial complex IV deficiency, nuclear type 1 (OMIM:220110)
- SBF2 (SET binding factor 2): Charcot-Marie-Tooth disease type 4B2 (ORPHA:99956, occasional)
- MYMX (myomixer, myoblast fusion factor): Carey-Fineman-Ziter syndrome 2 (OMIM:619941, 2/2)
- SH3TC2 (SH3 domain and tetratricopeptide repeats 2): Charcot-Marie-Tooth disease type 4C (ORPHA:99949, occasional)
- SPEG (striated muscle enriched protein kinase): myopathy, centronuclear, 5 (OMIM:615959, 2/3)
- MSTO1 (misato mitochondrial distribution and morphology regulator 1): Mitochondrial myopathy-cerebellar ataxia-pigmentary retinopathy syndrome (ORPHA:502423, frequent)
- DOK7 (docking protein 7): congenital myasthenic syndrome 10 (OMIM:254300, 19/19)
- TNNT1 (troponin T1, slow skeletal type): nemaline myopathy 5C, autosomal dominant (OMIM:620389, 1/9)
- AGRN (agrin): congenital myasthenic syndrome 8 (OMIM:615120, 2/2)
- CLCF1 (cardiotrophin like cytokine factor 1): cold-induced sweating syndrome 2 (OMIM:610313, 1/1)

Genes in whose patients this phenotype was looked for and not seen (3):
- HMGCS1 (3-hydroxy-3-methylglutaryl-CoA synthase 1): congenital myopathy 28 (OMIM:621433, 0/5)
- MB (myoglobin): myopathy, sarcoplasmic body (OMIM:620286, 0/14)
- SNUPN (snurportin 1): muscular dystrophy, limb-girdle, autosomal recessive 29 (OMIM:620793, 0/5)

Further genes annotated to more specific terms (144):
- KLHL41 (kelch like family member 41)
- SLC52A3 (solute carrier family 52 member 3)
- ANO5 (anoctamin 5)
- COL6A2 (collagen type VI alpha 2 chain)
- MPZ (myelin protein zero)
- SLC5A7 (solute carrier family 5 member 7)
- ALG14 (ALG14 UDP-N-acetylglucosaminyltransferase subunit)
- TOR1A (torsin family 1 member A)
- SLC52A2 (solute carrier family 52 member 2)
- MTMR2 (myotubularin related protein 2)
- CTNNB1 (catenin beta 1)
- PEX26 (peroxisomal biogenesis factor 26)
- PEX5 (peroxisomal biogenesis factor 5)
- KIF1B (kinesin family member 1B)
- BCL11A (BCL11 transcription factor A)
- CRPPA (CDP-L-ribitol pyrophosphorylase A)
- KY (kyphoscoliosis peptidase)
- POLG2 (DNA polymerase gamma 2, accessory subunit)
- LAMB2 (laminin subunit beta 2)
- KMT2D (lysine methyltransferase 2D)
- PDGFB (platelet derived growth factor subunit B)
- POMT2 (protein O-mannosyltransferase 2)
- SMO (smoothened, frizzled class receptor)
- CHD7 (chromodomain helicase DNA binding protein 7)
- LAMA2 (laminin subunit alpha 2)
- ITPR3 (inositol 1,4,5-trisphosphate receptor type 3)
- CRYAB (crystallin alpha B)
- GLE1 (GLE1 RNA export mediator)
- PEX1 (peroxisomal biogenesis factor 1)
- OSTM1 (osteoclastogenesis associated transmembrane protein 1)
- CAPN3 (calpain 3)
- TNFSF11 (TNF superfamily member 11)
- SIX5 (SIX homeobox 5)
- SUCLA2 (succinate-CoA ligase ADP-forming subunit beta)
- TRIM32 (tripartite motif containing 32)
- PEX3 (peroxisomal biogenesis factor 3)
- SNX10 (sorting nexin 10)
- ADCY6 (adenylate cyclase 6)
- BMS1 (BMS1 ribosome biogenesis factor)
- XPO1 (exportin 1)
- NOD2 (nucleotide binding oligomerization domain containing 2)
- SALL4 (spalt like transcription factor 4)
- TCIRG1 (T cell immune regulator 1, ATPase H+ transporting V0 subunit a3)
- PEX10 (peroxisomal biogenesis factor 10)
- SGCD (sarcoglycan delta)
- COL13A1 (collagen type XIII alpha 1 chain)
- CNTNAP1 (contactin associated protein 1)
- PLXND1 (plexin D1)
- PEX11B (peroxisomal biogenesis factor 11 beta)
- ABCA1 (ATP binding cassette subfamily A member 1)
- BIN1 (bridging integrator 1)
- BTNL2 (butyrophilin like 2)
- PEX16 (peroxisomal biogenesis factor 16)
- COL6A1 (collagen type VI alpha 1 chain)
- PEX13 (peroxisomal biogenesis factor 13)
- PUF60 (poly(U) binding splicing factor 60)
- HK1 (hexokinase 1)
- PRRT2 (proline rich transmembrane protein 2)
- SUFU (SUFU negative regulator of hedgehog signaling)
- GJA1 (gap junction protein alpha 1)
- SLC19A3 (solute carrier family 19 member 3)
- DPAGT1 (dolichyl-phosphate N-acetylglucosaminephosphotransferase 1)
- TERT (telomerase reverse transcriptase)
- SLC39A14 (solute carrier family 39 member 14)
- ADNP (activity dependent neuroprotector homeobox)
- GJC2 (gap junction protein gamma 2)
- DMPK (DM1 protein kinase)
- PIK3CA (phosphatidylinositol-4,5-bisphosphate 3-kinase catalytic subunit alpha)
- NF2 (NF2, moesin-ezrin-radixin like (MERLIN) tumor suppressor)
- MTRFR (mitochondrial translation release factor in rescue)
- TGFB1 (transforming growth factor beta 1)
- SUPT16H (SPT16 homolog, facilitates chromatin remodeling subunit)
- SHMT2 (serine hydroxymethyltransferase 2)
- VCP (valosin containing protein)
- HOXB1 (homeobox B1)
- DNAJB6 (DnaJ heat shock protein family (Hsp40) member B6)
- GNE (glucosamine (UDP-N-acetyl)-2-epimerase/N-acetylmannosamine kinase)
- ITPR1 (inositol 1,4,5-trisphosphate receptor type 1)
- SLC25A4 (solute carrier family 25 member 4)
- SMARCE1 (SWI/SNF related BAF chromatin remodeling complex subunit E1)
- ADA2 (adenosine deaminase 2)
- PEX14 (peroxisomal biogenesis factor 14)
- ANKH (ANKH inorganic pyrophosphate transport regulator)
- TUBB3 (tubulin beta 3 class III)
- DLL4 (delta like canonical Notch ligand 4)
- BAG3 (BAG cochaperone 3)
- TRPV4 (transient receptor potential cation channel subfamily V member 4)
- HLA-DRB1 (major histocompatibility complex, class II, DR beta 1)
- UBA2 (ubiquitin like modifier activating enzyme 2)
- ITGB4 (integrin subunit beta 4)
- TRAF7 (TNF receptor associated factor 7)
- SIX1 (SIX homeobox 1)
- ASAH1 (N-acylsphingosine amidohydrolase 1)
- TFAP2A (transcription factor AP-2 alpha)
- ATP1A2 (ATPase Na+/K+ transporting subunit alpha 2)
- GSN (gelsolin)
- ANTXR1 (ANTXR cell adhesion molecule 1)
- PEX6 (peroxisomal biogenesis factor 6)
- CRLF1 (cytokine receptor like factor 1)
- CHKB (choline kinase beta)
- GAN (gigaxonin)
- CACNA1A (calcium voltage-gated channel subunit alpha1 A)
- YME1L1 (YME1 like 1 ATPase)
- REL (REL proto-oncogene, NF-kB subunit)
- FKTN (fukutin)
- PTDSS1 (phosphatidylserine synthase 1)
- POMT1 (protein O-mannosyltransferase 1)
- TUBB6 (tubulin beta 6 class V)
- PTRH2 (peptidyl-tRNA hydrolase 2)
- PLEC (plectin)
- BAP1 (BRCA1 associated deubiquitinase 1)
- PEX12 (peroxisomal biogenesis factor 12)
- BICRA (BRD4 interacting chromatin remodeling complex associated protein)
- UBE2T (ubiquitin conjugating enzyme E2 T)
- NOTCH3 (notch receptor 3)
- COL4A1 (collagen type IV alpha 1 chain)
- MYPN (myopalladin)
- GMPPB (GDP-mannose pyrophosphorylase B)
- SQSTM1 (sequestosome 1)
- STAG2 (STAG2 cohesin complex component)
- SOST (sclerostin)
- PEX2 (peroxisomal biogenesis factor 2)
- PEX19 (peroxisomal biogenesis factor 19)
- KLHL40 (kelch like family member 40)
- NFU1 (NFU1 iron-sulfur cluster scaffold)
- CLCN7 (Cl-/H+ antiporter 7)
- LMOD3 (leiomodin 3)
- GFPT1 (glutamine--fructose-6-phosphate transaminase 1)
- COLQ (collagen like tail subunit of asymmetric acetylcholinesterase)
- TOP3A (DNA topoisomerase III alpha)
- SMARCB1 (SWI/SNF related BAF chromatin remodeling complex subunit B1)
- REV3L (REV3 like, DNA directed polymerase zeta catalytic subunit)
- SCN1A (sodium voltage-gated channel alpha subunit 1)
- LARGE1 (LARGE xylosyl- and glucuronyltransferase 1)
- CHRNB1 (cholinergic receptor nicotinic beta 1 subunit)
- SLC12A6 (solute carrier family 12 member 6)
- LRP5 (LDL receptor related protein 5)
- LRP4 (LDL receptor related protein 4)
- KBTBD13 (kelch repeat and BTB domain containing 13)
- XRCC2 (X-ray repair cross complementing 2)
- AMER1 (APC membrane recruitment protein 1)
- AKT1 (AKT serine/threonine kinase 1)
- SEMA3E (semaphorin 3E)
- EYA1 (EYA transcriptional coactivator and phosphatase 1)
